# n-methyl-d-aspartate selective glutamate receptor complex

Organism: Homo sapiens
Source: Harmonizome dataset COMPARTMENTS Curated Protein Localization Evidence Scores
Set type: cellular component
Association: protein-cellular component associations by integrating evidence from manual literature curation
Measurement: association by literature curation

An assembly of four or five subunits which form a structure with an extracellular N-terminus and a large loop that together form the ligand binding domain. The C-terminus is intracellular. The ionotropic glutamate receptor complex itself acts as a ligand gated ion channel; on binding glutamate, charged ions pass through a channel in the center of the receptor complex. NMDA receptors are composed of assemblies of NR1 subunits (Figure 3) and NR2 subunits, which can be one of four separate gene products (NR2A-D). Expression of both subunits are required to form functional channels. The glutamate binding domain is formed at the junction of NR1 and NR2 subunits. NMDA receptors are permeable to calcium ions as well as being permeable to other ions. Thus NMDA receptor activation leads to a calcium influx into the post-synaptic cells, a signal thought to be crucial for the induction of NMDA-receptor dependent LTP and LTD. (Gene Ontology, GO_0017146)

Genes (11):
- GRIN2B (glutamate ionotropic receptor NMDA type subunit 2B)
- GRIN3A (glutamate ionotropic receptor NMDA type subunit 3A)
- GRIN1 (glutamate ionotropic receptor NMDA type subunit 1)
- GRIN2A (glutamate ionotropic receptor NMDA type subunit 2A)
- GRIN3B (glutamate ionotropic receptor NMDA type subunit 3B)
- GRIN2D (glutamate ionotropic receptor NMDA type subunit 2D)
- GRIN2C (glutamate ionotropic receptor NMDA type subunit 2C)
- PTK2B (protein tyrosine kinase 2 beta)
- NLGN1 (neuroligin 1)
- EPS8 (EGFR pathway substrate 8, signaling adaptor)
- SHANK1 (SH3 and multiple ankyrin repeat domains 1)
